# L-canavanine

Organism: Homo sapiens
Source: DSigDB
Evidence: ChEMBL activity

Targets (2):
- CYP3A4 (cytochrome P450 family 3 subfamily A member 4): Potency 15848.9 nM; AC50 15848.9 nM
- EHMT2 (euchromatic histone lysine methyltransferase 2): Potency 31622.8 nM
